Compound: PD227578
Species: Homo sapiens
Database: Probes & Drugs

Targets (11):
- RORC (RAR related orphan receptor C): biochemical pActivity 4.68
- SENP8 (SUMO peptidase family member, NEDD8 specific): biochemical pActivity 4.48
- HPGD (15-hydroxyprostaglandin dehydrogenase): biochemical pActivity 4.5
- SMN1 (survival of motor neuron 1, telomeric): biochemical pActivity 4.6
- NPSR1 (neuropeptide S receptor 1): biochemical pActivity 4.6
- CASP3 (caspase 3): biochemical pActivity 4.73
- SENP7 (SUMO specific peptidase 7): biochemical pActivity 5.0
- RAB9A (RAB9A, member RAS oncogene family): biochemical pActivity 5.5
- FFP: biochemical pActivity 4.75
- ALDH1A1 (aldehyde dehydrogenase 1 family member A1): biochemical pActivity 4.65
- SENP6 (SUMO specific peptidase 6): biochemical pActivity 4.51
